# Glycogen Synthetase Deficiency

Organism: Rattus norvegicus
Source: PathWhiz, Enrichment Map gene sets
Note: members projected from human orthologs

Genes (3):
- Gpi (glucose-6-phosphate isomerase)
- Gusb (glucuronidase, beta)
- Ugt8 (UDP glycosyltransferase 8)

Identifier: PW121872
